GTEx Tissue Sample Gene Expression Profiles
Homo sapiens, Enrichr library Enrichr Libraries Most Popular Genes

Set type: genes that appear most often in gene set libraries or data types
Resource: http://amp.pharm.mssm.edu/Enrichr

Up-regulated or higher (106):
- PCYT1B (phosphate cytidylyltransferase 1B, choline)
- CNTNAP4 (contactin associated protein family member 4)
- SNORA19 (small nucleolar RNA, H/ACA box 19)
- SLC35F1 (solute carrier family 35 member F1)
- GABRG2 (gamma-aminobutyric acid type A receptor subunit gamma2)
- PKP3 (plakophilin 3)
- SACK1B (scaffolding CK1 anchoring protein B)
- RNF222 (ring finger protein 222)
- DSCAM (DS cell adhesion molecule)
- NRSN1 (neurensin 1)
- OLIG2 (oligodendrocyte transcription factor 2)
- CPNE6 (copine 6)
- RUNDC3A (RUN domain containing 3A)
- CA7 (carbonic anhydrase 7)
- CRYBG2 (crystallin beta-gamma domain containing 2)
- APLP1 (amyloid beta precursor like protein 1)
- INAVA (innate immunity activator)
- GRHL1 (grainyhead like transcription factor 1)
- KLF5 (KLF transcription factor 5)
- PCDHA1 (protocadherin alpha 1)
- ASPHD1 (aspartate beta-hydroxylase domain containing 1)
- FOXG1 (forkhead box G1)
- NDP (norrin cystine knot growth factor NDP)
- GNAO1 (G protein subunit alpha o1)
- RUNDC3B (RUN domain containing 3B)
- BRSK1 (BR serine/threonine kinase 1)
- TFAP2C (transcription factor AP-2 gamma)
- SDC1 (syndecan 1)
- LHFPL4 (LHFPL tetraspan subfamily member 4)
- ACTN2 (actinin alpha 2)
- SNORA4 (small nucleolar RNA, H/ACA box 4)
- PHACTR3 (phosphatase and actin regulator 3)
- CWH43 (cell wall biogenesis 43 C-terminal homolog)
- ACTL6B (actin like 6B)
- DSP (desmoplakin)
- ANXA8L1 (annexin A8 like 1)
- OLIG1 (oligodendrocyte transcription factor 1)
- CACNG7 (calcium voltage-gated channel auxiliary subunit gamma 7)
- ADCYAP1R1 (ADCYAP receptor type I)
- HES2 (hes family bHLH transcription factor 2)
- FAM25A (family with sequence similarity 25 member A)
- TMEM40 (transmembrane protein 40)
- RIPPLY2 (ripply transcriptional repressor 2)
- MIR205HG (MIR205 host gene)
- TCEAL5 (transcription elongation factor A like 5)
- PLA2G3 (phospholipase A2 group III)
- SVOP (SV2 related protein)
- CELF5 (CUGBP Elav-like family member 5)
- ST8SIA3 (ST8 alpha-N-acetyl-neuraminide alpha-2,8-sialyltransferase 3)
- LGI1 (leucine rich glioma inactivated 1)
- FUT9 (fucosyltransferase 9)
- GATA4 (GATA binding protein 4)
- CFAP54 (cilia and flagella associated protein 54)
- RALYL (RALY RNA binding protein like)
- SACK1C (scaffolding CK1 anchoring protein C)
- MARCHF4 (membrane associated ring-CH-type finger 4)
- FOXN1 (forkhead box N1)
- GJB3 (gap junction protein beta 3)
- STYXL2 (serine/threonine/tyrosine interacting like 2)
- POU3F3 (POU class 3 homeobox 3)
- RAB38 (RAB38, member RAS oncogene family)
- KLK11 (kallikrein related peptidase 11)
- SCD5 (stearoyl-CoA desaturase 5)
- ALDH3B2 (aldehyde dehydrogenase 3 family member B2)
- RFPL2 (ret finger protein like 2)
- ATCAY (ATCAY kinesin light chain interacting caytaxin)
- NECTIN4 (nectin cell adhesion molecule 4)
- TTBK1 (tau tubulin kinase 1)
- TMEM179 (transmembrane protein 179)
- TRIM29 (tripartite motif containing 29)
- JUP (junction plakoglobin)
- INA (internexin neuronal intermediate filament protein alpha)
- GPM6A (glycoprotein M6A)
- FAIM2 (Fas apoptotic inhibitory molecule 2)
- MIR9-2HG (MIR9-2 host gene)
- TP53AIP1 (tumor protein p53 regulated apoptosis inducing protein 1)
- LAD1 (ladinin 1)
- GPR87 (G protein-coupled receptor 87)
- KLK8 (kallikrein related peptidase 8)
- GNG3 (G protein subunit gamma 3)
- EVPL (envoplakin)
- ARHGAP40 (Rho GTPase activating protein 40)
- ELAVL3 (ELAV like RNA binding protein 3)
- POU3F2 (POU class 3 homeobox 2)
- CDK5R2 (cyclin dependent kinase 5 regulatory subunit 2)
- NIPAL1 (NIPA like domain containing 1)
- UPP2 (uridine phosphorylase 2)
- CTNND2 (catenin delta 2)
- CADM2 (cell adhesion molecule 2)
- TAGLN3 (transgelin 3)
- MAP1A (microtubule associated protein 1A)
- SCG3 (secretogranin III)
- SDR16C5 (short chain dehydrogenase/reductase family 16C member 5)
- RHOV (ras homolog family member V)
- KCNJ4 (potassium inwardly rectifying channel subfamily J member 4)
- ASIC2 (acid sensing ion channel subunit 2)
- SLC6A1 (solute carrier family 6 member 1)
- ADGRF4 (adhesion G protein-coupled receptor F4)
- TFAP2B (transcription factor AP-2 beta)
- AMER2 (APC membrane recruitment protein 2)
- NOL4 (nucleolar protein 4)
- CAPNS2 (calpain small subunit 2)
- CALML3-AS1 (CALML3 antisense RNA 1)
- KIAA0319 (KIAA0319)
- KIF1A (kinesin family member 1A)
- LYPD6B (LY6/PLAUR domain containing 6B)

Down-regulated or lower (101):
SNRPGP10, RPL21P11, SNORA29, SNORA55, TAT, HOXA10-AS, SCRT1, PDZD9, SNRPEP2, MLLT10P1, HTRA4, LRATD1, WIF1, QRFP, CABCOCO1, H2BC19P, MTND5P11, PSMC1P9, MIR9-1HG, IGF2-AS, PGPEP1L, SNORD14A, LDHAL6B, GCOM1, NKAIN1,
AMBP, GUCY2D, PRSS44P, LINC00702, CACNA2D3-AS1, PCDHA2, FAM201A, CLDN3, SNORD109A, NETO1, CTAGE3P, MISP, SH3GL3, FCRLA, MRPL35P2, PCDHA4, CLECL1, WNT2, CD3G, KCTD8, CELA2A, DCDC1, ABO, ASIP, KCNMB2,
IFITM4P, RPS11P6, CCL4L2, APCDD1L, TMEM151A, GRIK1-AS1, TDRD1, EEF1A1P30, TRIM67, ALG1L15P, LPAR3, ZNF534, DACT2, VWA3B, ERICH5, SMIM2-AS1, KCNS1, KRT8P39, CSRP3, BCL2L14, MEIOB, ARHGAP23P1, MYRFL, LY6H, GPR141,
GSDMC, AGBL4, PAICSP4, SNORD35A, SPOCK3, SDHDP6, FFAR4, ELAVL3, FRMPD4, KDF1, CTNNA2, KRT81, MYO3A, SPRR2E, GAPDHP2, IL11, ATCAY, XCL1, RPL21P44, CLEC12B, C7orf25, PHB1P12, SEPTIN7P3, SNX22, CLCN1,
TTC9B
